Set: PLCPRF5
Species: Homo sapiens
Database: Harmonizome dataset CCLE Cell Line Gene CNV Profiles
Description: Human malignant liver hepatoma cell line; established from a 24-years-old human male. The line was originally contaminated with mycoplasma, and was cured by treatment with BM-cycline. The cells secrete HBsAg. (BRENDA Tissue and Enzyme Source Ontology, BTO_0003492)
Set type: cell line
Association: gene-cell line associations by copy number variation of gene across cell lines
Measurement: copy number variation by microarray

High copy number (201):
SLC25A42, TMEM161A, MEF2B, BORCS8, NR2C2AP, RFXANK, ARMC6, BORCS8-MEF2B, MAU2, TM6SF2, HAPLN4, NCAN, SUGP1, ZNF429, LINC00664, LOC641367, ZNF100, GATAD2A, HSPB3, MRGPRX1, ZNF676, ZNF729, ZNF98, ZNF43, MIR581,
ZNF208, GOLGA2P9, ZNF492, SNX18, ZNF681, RPSA2, ZNF675, ZNF257, ZNF99, ZNF738, ZNF708, ZNF493, LRRC4C, LOC653513, PFN1P2, ARL15, OR2T3, GOLGA8DP, DEFB131A, HLA-H, ACOT2, C2CD4B, MGC15885, MIR190A, LACTB,
RPS27L, TLN2, OR2T2, APH1B, CA12, TPM1, RAB8B, CFHR4, USP3, SERPINA11, OR4F13P, KRTAP19-4, KRTAP19-5, KRTAP19-1, KRTAP19-3, KRTAP19-2, KRTAP13-4, KRTAP15-1, KRTAP13-3, MIR155, LINC00515, MIR155HG, JAM2, ATP5PF, GABPA,
PAXBP1-AS1, SERPINA12, LINC01548, EPCIP, CFAP298, EPCIP-AS1, GRIK1-AS1, TCP10L, KRTAP13-1, KRTAP13-2, KRTAP23-1, KRTAP27-1, MIR4327, KRTAP26-1, KRTAP25-1, CLDN8, LINC00307, KRTAP24-1, KRTAP20-1, KRTAP6-3, KRTAP22-2, KRTAP20-4, KRTAP6-1, KRTAP22-1, KRTAP6-2,
KRTAP21-3, KRTAP20-3, KRTAP20-2, KRTAP19-7, KRTAP19-6, LINC00158, KRTAP21-2, KRTAP21-1, KRTAP11-1, KRTAP8-1, KRTAP7-1, APP, OLIG2, DONSON, SERPINA9, OLIG1, SYNJ1, PAXBP1, LOC339622, KRTAP19-8, COMP, CRTC1, FAM86B3P, MRAP, CLDN17,
IL10RB-DT, IFNAR2, LINC00159, MIS18A, GRIK1-AS2, SOD1, CRYZL1, LINC00161, IFNGR2, EVA1C, NBPF9, GART, URB1, SNORA80A, URB1-DT, SON, ALDH1B1, IGFBPL1, ANKRD18A, FAM201A, SCAF4, LINC00113, LSMEM1, IFRD1, ADAMTS1,
LINC00189, BACH1, TOMM5, MIR3183, ADAMTS5, MIR4759, LINC00310, MRPL39, TIMM22, IFNAR1, GRIK1, HEMK2, DNAJC28, TMEM50B, CYYR1, CLIC6, LINC00160, FAM95C, USP16, MAP3K7CL, CCT8, LTN1, RWDD2B, LINC01426, LINC00314,
EXOSC3, SLC5A3, LINC00649, FRMPD1, MRPS6, LMCD1, ITSN1, RUNX1-IT1, SMIM11, KCNE2, DSCAM-IT1, DCAF10, LINC00323, GDF1, CERS1, SHB, RCAN1, DSCAM-AS1, UPF1, ATP5PO, MIR4760, TRMT10B, SLC25A51, KCNE1, TMPRSS15,
ZBTB5

Low copy number (199):
EFCAB9 LINC00992 LINC00693 CHD8 MIPOL1 CASC2 LINC00273 TAOK2 LOC613038 SLX1B BOLA2B LOC388242 SLX1A SLX1B-SULT1A4 BOLA2 LOC606724 SLX1A-SULT1A3 SULT1A3 SULT1A4 SMG1P2 FAM27B AQP7P1 ROR1 CLCC1 AXIN1
SLC25A26 MECOM F5 ECE2 TTC14 DNAJC19 FAM43A ATP13A3-DT GP5 ATP13A3 LSG1 MRPL47 NDUFB5 RAB3C USP13 KCNMB3 ZNF639 MFN1 GNB4 RTN1 PKD1P1 MIR551B GOLIM4 SYNPR-AS1 SYNPR
ATP13A4 DPPA2P3 LOC647323 LINC00887 HES1 TBC1D5 DECR2 AK8 CCDC39 FXR1 ACTL6A PEX5L LRRC77P ZBBX PDCD10 SERPINI2 MTUS1 PRR35 NHLRC4 PIGQ CPN2 MIR5587 LINC00235 MIR3176 CAPN15
NME4 LOC100134368 OR2T34 WDR49 BCHE LOC100507391 ZNF577 ANKRD20A1 LRRC15 SERPINI1 PIK3CA PGAP6 SMIM31 RAB11FIP3 FAM124A SERPINE3 MIR5693 TMEM44-AS1 GSTO2 ANKRD30A CST5 MRPL28 INTS6 TMEM44 BCAS3
NOMO3 ACAP2 DEFB125 DEFB126 NRSN2 GABRA3 TRIB3 RBCK1 DEFB129 DEFB128 DEFB132 ZCCHC3 C20orf96 EFR3A TBC1D20 EGFEM1P SOX12 PATJ NCKAP5 GUCY2GP ANKRD11 GALNT18 TMEM163 RAP1A INKA2-AS1
BCKDHB WDR77 OVGP1 C1orf162 ATP5PB LINC01160 DDX20 OR51B5 NCALD SH3GL2 SLFN5 LINC00457 SCD5 RORA INKA2 FGGY DEFB127 PRKN KCND3 ADORA3 CAD RBMS3 FRG1 LRBA NBEA
KANK1 CCDC83 MED26 MIR548I3 OR2T10 OR2T11 LINC00869 GRIA3 FGF13 ABCA13 CFAP97 CIBAR1P2 WWC2-AS2 ING2 LOC389247 TEX9 LRP2BP ANKRD37 SLC25A4 CLDN24 CLDN22 WWC2 TRAPPC11 RWDD4 CDKN2AIP
HSP90AA4P CTIF SMYD3 CFAP96 CCDC110 UFSP2 PARD3 KCNG2 ATP8A2 NKAIN2 CASP3 PDLIM3 SNX25 LINC01093 SLED1 LOC728175 OR6Y1 LOC731424 MIR3945 HELT CENPU STOX2 PRIMPOL KLKB1
